# aminopeptidase activity (GO:0004177)

Organism: Saccharomyces cerevisiae
Source: YeastEnrichr library GO Molecular Function 2018
Set type: genes annotated to a Gene Ontology molecular function

Genes (14):
- AAP1 (arginine/alanine aminopeptidase)
- APE1 (metalloaminopeptidase APE1)
- APE2 (metallo-aminopeptidase)
- APE3 (aminopeptidase Y)
- APE4 (aspartyl aminopeptidase)
- DAP2 (dipeptidyl aminopeptidase)
- ICP55 (aminopeptidase)
- LAP2 (bifunctional aminopeptidase/epoxide hydrolase)
- LAP3 (bleomycin hydrolase)
- MAP1 (methionine aminopeptidase MAP1)
- MAP2 (methionine aminopeptidase)
- STE13 (Ste13p)
- TMA108 (Tma108p)
- YOL057W (dipeptidyl-peptidase III)
